Organism: Saccharomyces cerevisiae S288C
Source: Gene Ontology annotations
Aspect: biological process
Evidence codes: IBA biological aspect of ancestor; IEA electronic annotation; IGI genetic interaction; IMP mutant phenotype; ISS sequence or structural similarity

Genes annotated directly (6):
- VNX1 (calcium/hydrogen antiporter): involved in, IMP PMID:17588950
- NHA1 (Nha1p): involved in, IEA
- ENA5 (putative Na(+)-exporting P-type ATPase ENA5): involved in, IBA; ISS PMID:7664728
- ENA1 (Na(+)/Li(+)-exporting P-type ATPase ENA1): involved in, IGI with ENA2 PMID:1657642; IBA
- NHX1 (bifunctional K:H/Na:H antiporter NHX1): involved in, IEA
- ENA2 (Na(+)-exporting P-type ATPase ENA2): involved in, IGI with UPC2 PMID:10073572; IGI with ENA1 PMID:1657642; IBA

Further genes annotated to more specific terms (2):
PHO89, YVC1

GO term: sodium ion transport
The directed movement of sodium ions (Na+) into, out of or within a cell, or between cells, by means of some agent such as a transporter or pore.
Identifier: GO:0006814
Synonyms: sodium transport
Parent terms: is a metal ion transport
Child terms with annotated genes: sodium ion transmembrane transport (8)
